Phenotype: resistance to nitrogen starvation
Species: Schizosaccharomyces pombe
Database: PomBase single-locus phenotype annotations
Description: A cell phenotype observed in the vegetative growth phase of the life cycle in which cells show decreased sensitivity to nitrogen starvation. Cells go on to grow and divide to a greater extent than wild type following nitrogen starvation.
Identifier: FYPO:0003376
Synonyms: increased cell population growth during cellular response to nitrogen starvation; increased growth during cellular response to nitrogen starvation; resistance to nitrogen depletion; resistance to nitrogen deprivation; resistance to nitrogen starvation during vegetative growth; resistant to nitrogen starvation
Parent terms: is a resistance to stress during vegetative growth

Genes whose perturbation gives this phenotype (4):
- bcp1 (thioredoxin peroxidase): bcp1+ (wild_type, Overexpression, cell growth assay) PMID:19229492
- mpr1 (histidine-containing response regulator phosphotransferase Mpr1): mpr1+ (wild_type, Overexpression, cell growth assay) PMID:20563653
- pdi3 (disulfide isomerase Pdi3): pdi3+ (wild_type, Overexpression, cell growth assay) PMID:20204527
- rad9 (checkpoint clamp complex protein Rad9): rad9+ (wild_type, Overexpression, cell growth assay) PMID:17725619
